# Mouse 367 Oligo

Organism: Mus musculus
Source: Enrichr library Allen Brain Atlas 10x scRNA 2021
Set type: marker genes of a cell type
Resource: https://portal.brain-map.org/

Up-regulated or higher (291):
5031439G07Rik, Aamdc, Aatk, Abca2, Abhd17b, Abl1, Ablim2, Adi1, Adipor1, Ado, Agap1, Agpat4, Ank3, Ankib1, Ankrd13a, Ankrd28, Ano4, Ap2a1, Arhgap23, Arhgef2, Arid4b, Arl2, Arpc1a, Arrdc3, Asrgl1,
Atat1, Atosa, Atp6v0a2, Atp8b1, Bace1, Baz2b, Bcar1, Bcas3, Bin1, Birc2, Bmp1, Bpgm, Ca2, Cadm4, Capn5, Ccp110, Cd81, Cdc37l1, Cdk19, Cdr2l, Cep97, Chadl, Chd7, Chn2, Cilk1,
Clic4, Clmn, Cntn2, Commd9, Coro1b, Cpox, Ctps1, Ctr9, Cwc15, Cyp51, Cyth1, Daam1, Ddit4, Ddr1, Degs1, Dennd5a, Desi1, Dip2a, Dixdc1, Dnajb2, Dnajc24, Dnm2, Dock10, Dusp7, E130308A19Rik,
Eeig1, Efcab14, Efnb3, Elovl6, Eml1, Endod1, Enpp2, Enpp4, Ephb1, Erbin, Erg28, Ermp1, Fbxl5, Fgfr2, Fnbp1, Fnip2, Foxn3, Fpgt, Frmd4b, Fryl, Fth1, Ftl1, Ftl1-ps1, Garre1, Gatm,
Gkap1, Glod4, Gm20687, Gm4221, Gna12, Gng12, Golga7, Gprc5b, Grb14, Gsn, H2aj, H2bc4, Heatr3, Hip1r, Hipk2, Hmgn2, Hs3st1, Iffo1, Igsf8, Itch, Itpk1, Jam3, Josd2, Kat2b, Kazn,
Kcna1, Kif13a, Kif13b, Kmt5a, Kndc1, Lamp1, Lcorl, Leprot, Lgi3, Lpar1, Lrrn1, Lzts2, Malat1, Map4k4, Map6d1, Map7, Map7d1, Mapk8ip1, Marchf8, Mdm2, Micall1, mt-Atp6, mt-Co1, mt-Co3, mt-Nd4,
Mta3, Mtf1, Mtmr2, Myo18a, Myo1d, Myo6, Naaladl2, Nbas, Nckap5, Neo1, Nfasc, Npat, Npc1, Npc2, Nrbp2, Nudt4, Omg, Otud7b, P4hb, Pacs2, Pals1, Pcbp4, Pcdh9, Pcyt2, Pde4b,
Pde6d, Pde7a, Pgap2, Phactr3, Phc1, Phlda3, Phlpp1, Pigyl, Pik3c2a, Plat, Plcl1, Plekha1, Plekhg3, Poc1a, Polr3e, Ppp1r16b, Ppp2r3a, Prag1, Mbp, Prkd3, Pstpip2, Ptma, Ptpdc1, Qdpr, Qki,
Rab31, Rab40c, Ralgds, Ralgps1, Rap1a, Rassf8, Rcbtb1, Rdx, Reep3, Rffl, Rhob, Rnf13, Rnf141, Rnf220, Rnf5, Rtkn, Sbf1, Scarb2, Scd2, Secisbp2l, Sema4d, Sema6a, Septin4, Serinc5, Sh3d19,
Sh3gl3, Sirt2, Slain1, Slc12a2, Slc22a23, Slc25a1, Slc25a38, Slc43a2, Slc44a1, Slc48a1, Slc6a9, Slk, Smad7, Snx15, Snx30, Sox8, Sptssa, Ssna1, St6gal1, St6galnac3, Stmp1, Strn, Synj2, Sypl1, Syt11,
Sytl2, Taldo1, Tbc1d14, Tbc1d16, Tbc1d5, Tesk2, Tet1, Thbs3, Tlcd3a, Tmcc2, Tmeff2, Tmem141, Tmod1, Tpst1, Traf5, Tsc22d4, Tspan14, Tspan2, Tssc4, Ttll5, Ttyh1, Tubb4a, Txndc16, Ube2d1, Urm1,
Usp30, Usp54, Usp6nl, Vldlr, Wbp1, Wdfy2, Wdr20, Wipi1, Wnk1, Wscd1, Ypel2, Zdhhc9, Zfp169, Zfp182, Zfp280c, Zfp740

Down-regulated or lower (698):
Pum2, Kcnip4, Cfap46, Kidins220, Rps28, Atp6v1f, Gpr17, Fam168b, H2az1, Arpp21, Nap1l5, Ndufc1, Spag6l, Hnrnpk, Mkln1, Zcrb1, Usp34, Ralyl, Sh3gl2, Fbxw2, Ash1l, Zc3h15, Epn1, Atf4, Mapk8,
Nedd4l, Atp5f1e, Calm2, Ube2e1, Pebp1, Mapre3, Eif1b, Rpl39, Prkcb, Nap1l1, Lingo2, Dip2c, Ndufs4, Opcml, Pfn2, Gmcl1, Ddah1, Spaca7b, Helz, Rnf187, Mrpl27, Zcchc14, Tpm3, Fbxl17, Apc,
Hmgn1, Tenm4, Abi2, Atp6v1d, Eif4e, Drg1, Negr1, Dnm1l, Cmpk1, Csmd1, Snrpd2, Arf3, Cnih2, Atp6v1g2, Kif5c, Rnps1, Elof1, Sgip1, Golm2, Igf2bp3, Iscu, Ptms, Ccdc88a, Ctnnd2, Hnrnpa1,
Zfr, Zfp148, Myo5a, Ralbp1, Rpl5, Hycc2, Mtch1, St13, Dnm1, Synj1, Zdhhc21, Ppp6r2, Hspe1, Cab39, Bri3, Itm2c, Cplane1, Nebl, Psma1, Btrc, Tcaf1, Got2, Bmpr2, Dennd1a, Frmd4a, G3bp2,
Gnaq, Tusc2, Zfp106, Cnot7, Pdpk1, Srsf3, Pfdn5, Mzt1, Rps20, Eif3e, Hdgf, Ppp3cb, Trim2, Ndufb3, Kansl1, Igf1r, Mdga2, Asap1, Arih1, Ncoa7, Dscam, Ipo8, Dnajc6, Akap11, Eef1g,
Camta1, Ncor1, Gria2, Atp8a2, Mrpl30, Etnk1, Mef2a, Cox7a2l, Ncald, Rapgef2, Kcnq1ot1, Ppfia2, Wdr7, Cnbp, Flywch1, Cltb, Maco1, 9630013A20Rik, Kifap3, Ogt, Mllt11, Ubr5, Arpc5l, Slc22a17, Atrx,
Nrxn3, Pdcd4, Dclk1, Snu13, Eif5b, Upp2, Rps18, Psma7, Kmt2a, Atp5mc1, Cspp1, Psma3, Uqcrq, Strbp, Rpl34, Orc5, Atxn10, Sltm, Atp6v0e2, Ndufs7, Ywhab, Nucks1, Ppm1l, Cpe, Zwint,
Kpna1, Pkm, Smc6, Eif3h, Tmx4, Mycbp2, Hnrnpu, Clstn1, Spock2, Borcs7, BC029722, Dmd, Anp32a, Fyttd1, Ndufb5, A230057D06Rik, Atp5f1a, Rprd1a, Sptan1, Smg1, Sncb, Hecw2, Dlg4, Macrod2, Trappc6b,
Sh3bgrl3, Hectd4, AI314180, Atp1b1, Gpi1, Clta, Rabep1, Pnisr, Atp2a2, Cox6b1, Ttc14, Rpl37a, Atp5mg, Herc1, Fam220a, Nalf1, Lcor, Ppp2r2c, Cnot6, Actr3, Gcc2, Ctxn1, Ppp1r2, Pura, Polr2m,
Akt3, Coa3, Mlf2, Cdk17, Araf, Sec24b, Vamp2, Gprasp1, Phf20l1, Oaz2, Ccdc124, Purg, Stxbp1, Ndufb10, Sobp, Gng3, Plcb1, Ggnbp2, Rbm4b, Klhdc10, Pcsk1n, Tsn, Ndufb9, Ubqln2, Luc7l3,
Pi4ka, Pfdn2, Naca, Ywhag, Clpp, Hras, Sorbs1, Rab11fip4, Ptpn4, Syt1, Mrps26, Setbp1, Tardbp, Sumo2, Gria4, Rbfox1, Cplx2, Mef2c, Rpl11, Nup98, Nucleolin, Eif4a2, Cycs, Oxct1, Rufy3,
Ndrg3, Ufc1, Nrxn2, Atp6v0a1, Atp5pb, Micu3, Ghitm, Spire1, Ddx24, Sbf2, Abr, Pak3, Sub1, Csnk1e, Zyg11b, Aldoa, Ube3c, Epm2aip1, Ehbp1, Ppig, Rab1a, Ppp1r9a, Myo9a, Ube2m, Dynll2,
Heph, Ap1s1, B3gat3, Pja2, Vcf1, Mif, Prkacb, Cds2, Gdi2, AC149090.1, A930015D03Rik, Glrb, Actg1, Slc25a3, Eif5a, Cox6c, Grina, Adam22, Olfm1, Zbtb11, Pgam1, Bbln, Plppr2, Prkce, Atp6ap2,
Kras, Prrc2b, Pde4d, Gabbr1, Celf1, Acbd6, Pclo, Cask, Impact, Smarca2, Dock3, Ahcyl2, Ppm1e, Scmh1, Otub1, Adgrl3, Cox5b, Polb, Gm26917, Large1, Dynlrb1, Rab28, Cdkl5, Hnrnpa2b1, Uqcrb,
Faim2, Tmem181a, Mrpl41, Ahi1, Slc23a2, Smim10l1, Pomp, Fbxo9, Nsd2, Nsf, Oxr1, Slc25a12, Ube2d3, 1500011B03Rik, Kcnq5, Acp1, Mapk9, Ids, Atp6v1a, Cnksr2, Ralgapa1, Adgrl1, Rps10, Rbm33, Naa15,
Atp5mc3, Srsf1, Cpsf6, Sdha, Pten, Map1b, Srp9, Dnaja2, Macf1, Fgf12, Ppme1, GM26848, Rab12, Scamp1, Cetn3, Tenm2, Pnma8b, Mtpn, Ttc3, Dnajb6, Oip5os1, Rps11, Arglu1, Camk2n1, Ube3a,
Hspa4l, Ylpm1, Kcnma1, Atp6v1c1, Rundc3b, Tnrc6c, Rock2, Slc16a2, Vezt, Snap91, Atp5mf, Rtf1, Syne1, Prkar1a, Gabarapl1, Cox7c, Hint1, Larp4b, Ftx, Vdac1, Rpl35rt, Ap2b1, Rbis, Ankrd46, Ociad1,
Mrtfb, Smim13, Dlgap1, Syngr1, Arf4, Pdss2, Cbx5, Atp5if1, Coxfa4, Rpl22l1, Cend1, Scoc, Bax, Bicd1, Syn1, Higd1a, Gls, Gm10036, Tspan7, Atp5f1b, Rp9, Vamp4, Hdgfl3, Npepps, Snhg11,
Trappc9, Meg3, Nudt3, Anapc5, Lncpint, Arl3, Nptn, Wsb2, Larp1, Swi5, Ppp2r1a, Nlgn3, Tango2, Tspan5, Actr1b, Rps24, Purb, Gpm6a, Pam, Ncdn, Gdi1, Actr2, Klc1, Inpp4a, Rpl37,
Eloc, Chd9, Cnot2, Fry, Timm9, Scn8a, Rab3a, Nalcn, Nop10, Tsc22d1, Tbc1d23, Tspyl1, Hspa4, Ttc17, Rims2, Nav2, Erp29, Cox7b, Rpl17, Myl12b, 2900097C17RIK, Atp6v1e1, Sptbn1, Pcnp, Marchf6,
Gm4131, Ndrg4, Ppm1a, Aak1, Pbx1, Tomm20, Atp2b1, Rps7, Atp5mj, Gm9493, Arf5, Eif1ax, Dnajc5, Dennd5b, Map2, Ube2k, Cyc1, Eif4g3, Rsbn1, Sumo1, Slc24a3, Napb, Ap2m1, Rpl10a, Ndufa6,
Ntrk2, Mtcl1, Thoc1, Mff, Dock9, Ywhah, Atp6v1b2, Pcmt1, Wasl, Bsg, Cstf3, Timm8b, Tcf20, Uqcc2, Cttnbp2, Dcaf7, Rtn1, Dzip3, Vps13a, Stag1, Guk1, Rps16, Map2k4, Pgrmc1, Psip1,
Ppp1cb, Nrxn1, Mapk8ip3, Camsap2, Slc6a1, Gnl3l, Naa20, Ptprs, Usp9x, Skp1, Ssbp2, Rps18-ps5, Cfdp1, Ap2a2, Lztfl1, Cpeb3, Ift20, U2surp, Nckap1, Thoc7, Rheb, Ttc19, Npm1, Copg2, Rpl24,
Zmynd11, Rpl38, Scg5, Cadm1, Btbd9, Fam171b, Ppia, Morf4l2, Arpc2, Rpl36, Homer1, Nr2c2, Ssb, Nrg3, Hnrnpa3, Acadl, Chn1, Snap47, Agtpbp1, C2cd5, Srsf7, Dgkb, Hnrnph1, Matr3, Srsf5,
Rnf14, Tspyl4, Stk25, Osbpl8, Spred1, Mrpl12, Atp5f1c, Zmat2, Vps29, Kalrn, Camsap1, Ncoa1, Akap6, Arf1, Atp5pd, 1700030F04Rik, Fam32a, Epb41l1, Serbp1, Marcks, Lrrtm4, Top1, Lamtor2, Mob4, Arl8b,
Slc25a4, Micos10, Set, Cntnap2, Hsph1, Dnajb14, Pkig, Cadps, Taf1c, Mdh1, Gnas, Rbx1, Atp5pf, Rpl36al, Snap25, Btbd1, Ptprn, Zranb2, Gsk3b, Srpk2, Dpp6, Rpl27-ps3, Cyfip2, Cox7a2, Eml5,
Trim44, Rad23b, Cops8, Klhl9, Ube2w, Stxbp5, Hnrnpul2, Eml6, Rnf11, Rasal2, Brd10, Mapk1, Plekha5, Vti1b, Tcp1, Braf, Ankrd12, Prkaca, Capza2, Nfe2l1, Hdac9, Rangap1, Sumf1, Mapre2, Pitpna,
Tpi1, Ola1, Dtx3, Megf9, Atf2, Rps26, Efr3a, Enah, Rab6b, Nenf, Mib1, Ndufa10, Abhd12, Rpl3, Slc30a9, Ttc7b, Dnaja1, Taok1, Appl1, Prdx5, Txn2, Eid1
